Organism: Homo sapiens
Source: DisGeNET, all sources
Class: Neoplastic Process

Score below 0.1, mostly text-mined (24):
KMT2A ABL1 CD34 FANCB ATM BCR RUNX1 CBFA2T3 CBL CSF3R FLT3 ITGA2B LPP AFF1 CD200 MTHFR MTTP NCAM1 NPM1 ABCB1 TRBV20OR9-2 TOP2A HRX ALL1

Disease: Leukemia secondary
UMLS: C0856053
